Phenotype: interneuron
Species: Danio rerio
Database: ZFIN single-gene phenotypes, by affected structure or process
Description: Most generally any neuron which is not motor or sensory. Interneurons may also refer to neurons whose axons remain within a particular brain region as contrasted with projection neurons which have axons projecting to other brain regions.
Identifier: ZFA:0009051
Synonyms: interneurons
Parent terms: is a neuron
Child terms with annotated genes: bipolar neuron (25); CNS interneuron (84); amacrine cell (26); horizontal cell (12)
Aspect: zebrafish anatomy

Genes whose perturbation gives this phenotype (3):
- bmp2b (bone morphogenetic protein 2b): (increased amount) bmp2b<ta72a/ta72a> ZDB-PUB-000309-37
- smad5 (SMAD family member 5): (increased amount) smad5<dtc24/+> ZDB-PUB-000309-37
- grk3 (G protein-coupled receptor kinase 3): (absent) grk3<i283/i283> ZDB-PUB-160427-5

Further genes annotated to more specific terms (130):
- gjd1a (gap junction protein delta 1a)
- washc5 (WASH complex subunit 5)
- tbx2b (T-box transcription factor 2b)
- prdm12b (PR domain containing 12b)
- cacng2b (calcium voltage-gated channel auxiliary subunit gamma 2b)
- neo1a (neogenin 1a)
- thrb (thyroid hormone receptor beta)
- irx7 (iroquois homeobox 7)
- pappaa (pregnancy-associated plasma protein A, pappalysin 1a)
- gnl3 (G protein nucleolar 3)
- ptf1a (pancreas associated transcription factor 1a)
- dusp2 (dual specificity phosphatase 2)
- ehmt2 (euchromatic histone lysine methyltransferase 2)
- cct5 (chaperonin containing TCP1, subunit 5 (epsilon))
- fzd3a (frizzled class receptor 3a)
- pknox1.1 (pbx/knotted 1 homeobox 1.1)
- dctn1a (dynactin subunit 1a)
- slc26a2 (solute carrier family 26 member 2)
- drd4a (dopamine receptor D4a)
- gpr179 (G protein-coupled receptor 179)
- hoxb1a (homeobox B1a)
- gjd2a
- mycbp2 (MYC binding protein 2)
- get1 (guided entry of tail-anchored proteins factor 1)
- slc1a2b (solute carrier family 1 member 2b)
- pdhb (pyruvate dehydrogenase E1 subunit beta)
- scrib (scribble planar cell polarity protein)
- sulf2a (sulfatase 2a)
- espn (espin)
- nbeaa (neurobeachin a)
- fbln5 (fibulin 5)
- vit (vitrin)
- hoxb1b (homeobox B1b)
- psen1 (presenilin 1)
- mib1 (MIB E3 ubiquitin protein ligase 1)
- racgap1 (Rac GTPase activating protein 1)
- wfs1b (Wolfram syndrome 1b (wolframin))
- id2a (inhibitor of DNA binding 2a)
- otpb (orthopedia homeobox b)
- egr1 (early growth response 1)
- psen2 (presenilin 2)
- vangl2 (VANGL planar cell polarity protein 2)
- napbb (N-ethylmaleimide-sensitive factor attachment protein, beta b)
- nkx2-9 (NK2 homeobox 9)
- pkd2l1 (polycystic kidney disease 2-like 1)
- slc16a2 (solute carrier family 16 member 2)
- pde6c (phosphodiesterase 6C, cGMP-specific, cone, alpha prime)
- opn1sw1 (opsin 1 (cone pigments), short-wave-sensitive 1)
- lfng (LFNG O-fucosylpeptide 3-beta-N-acetylglucosaminyltransferase)
- dscaml1 (DS cell adhesion molecule like 1)
- ccdc141 (coiled-coil domain containing 141)
- chd7 (chromodomain helicase DNA binding protein 7)
- adrb1 (adrenoceptor beta 1)
- rgs4 (regulator of G protein signaling 4)
- pomt1 (protein-O-mannosyltransferase 1)
- evx1 (even-skipped homeobox 1)
- tjp1b (tight junction protein 1b)
- panx1a (pannexin 1a)
- prkci (protein kinase C, iota)
- mif (macrophage migration inhibitory factor)
- gata2a (GATA binding protein 2a)
- pum3 (pumilio RNA-binding family member 3)
- robo3 (roundabout, axon guidance receptor, homolog 3 (Drosophila))
- ctbp2a (C-terminal binding protein 2a)
- irx1a (iroquois homeobox 1a)
- cdh2 (cadherin 2, type 1, N-cadherin (neuronal))
- appb (amyloid beta precursor protein b)
- banp (BTG3 associated nuclear protein)
- camk2a (calcium/calmodulin dependent protein kinase II alpha)
- celsr3 (cadherin, EGF LAG seven-pass G-type receptor 3)
- auts2a (activator of transcription and developmental regulator AUTS2 a)
- ap4s1 (adaptor related protein complex 4 subunit sigma 1)
- lingo1b (leucine rich repeat and Ig domain containing 1b)
- pbx4 (pre-B-cell leukemia transcription factor 4)
- kif11 (kinesin family member 11)
- atoh7 (atonal bHLH transcription factor 7)
- myrf (myelin regulatory factor)
- dla (deltaA)
- gata3 (GATA binding protein 3)
- crb1 (crumbs cell polarity complex component 1)
- vstm2lb (V-set and transmembrane domain containing 2 like b)
- cacng2a (calcium voltage-gated channel auxiliary subunit gamma 2a)
- glra4a (glycine receptor, alpha 4a)
- kifbp (kinesin family binding protein)
- adrb2b (adrenoceptor beta 2, surface b)
- gja9a (gap junction protein alpha 9a)
- slc6a9 (solute carrier family 6 member 9)
- dcc (DCC netrin 1 receptor)
- nrg1 (neuregulin 1)
- tal2 (T-cell acute lymphocytic leukemia 2)
- alcama (activated leukocyte cell adhesion molecule a)
- kcnab2b (potassium voltage-gated channel subfamily A regulatory beta subunit 2b)
- brd2a (bromodomain containing 2a)
- lbhl (LBH regulator of WNT signaling pathway, like)
- fmr1 (fragile X messenger ribonucleoprotein 1)
- ap1s1 (adaptor related protein complex 1 subunit sigma 1)
- olig2 (oligodendrocyte lineage transcription factor 2)
- nkx6-1 (NK6 homeobox 1)
- sec13 (SEC13 homolog, nuclear pore and COPII coat complex component)
- cdk1 (cyclin dependent kinase 1)
- fmn2b (formin 2b)
- insm1a (INSM transcriptional repressor 1a)
- top2b (DNA topoisomerase II beta)
- evx2 (even-skipped homeobox 2)
- gmds (GDP-mannose 4,6-dehydratase)
- dll4 (delta like canonical Notch ligand 4)
- rab11fip4a (RAB11 family interacting protein 4 (class II) a)
- dusp6 (dual specificity phosphatase 6)
- dolk (dolichol kinase)
- gnl2 (G protein nucleolar 2)
- lamc1 (laminin subunit gamma 1)
- tcf7l1b (transcription factor 7 like 1b)
- tal1 (T-cell acute lymphocytic leukemia 1)
- ascl1b (achaete-scute family bHLH transcription factor 1b)
- ascl1a (achaete-scute family bHLH transcription factor 1a)
- isl1a (ISL LIM homeobox 1a)
- ccsapb (centriole, cilia and spindle associated protein b)
- etfa (electron transfer flavoprotein subunit alpha)
- sspo (SCO-spondin)
- ccnk (cyclin K)
- zdhhc17 (zDHHC palmitoyltransferase 17)
- sacs (sacsin molecular chaperone)
- znf644a (zinc finger protein 644a)
- cfap298 (cilia and flagella associated protein 298)
- vps11 (VPS11 core subunit of CORVET and HOPS complexes)
- cyfip2 (cytoplasmic FMR1 interacting protein 2)
- casr (calcium sensing receptor)
- notch1a (notch receptor 1a)
- fbxo5 (F-box protein 5)
- vsx2 (visual system homeobox 2)
